Gene list: Brain - Hypothalamus Female 60-69
Species: Homo sapiens
Database: Enrichr library GTEx Tissues V8 2023
Set type: genes expressed above or below average in a tissue or tissue sample
Resource: https://gtexportal.org/home/

Up-regulated or higher (100):
ACHE ADCYAP1 AGRP AIRE B3GAT2 BSX CALB2 CALCR CALY CFC1 CLEC19A CNGB1 CSMD3 CXXC4 DIRAS3 DLX1 DLX2 DNER ECE2 ECEL1 ELAVL2 ENKUR ERAS FBLL1 FNDC9
FOXB1 GABRA3 GABRG3 GABRQ GBX2 GFAP GHRH GLRA2 GNG8 GRIK1 GRIN2D GSX1 HAP1 HCRT HCRTR2 HDC INPP5F KISS1R KLHL32 LHX5 LRAT LRRC55 LUZP2 LY6H MAGEL2
NAP1L3 NAP1L5 NGB NMS NPSR1 NPVF OLIG1 OR12D1 OR12D2 PABPC1L2A PABPC1L2B PIRT PMCH PNMA5 PODXL2 PRDM12 PRDM13 QRFPR RAB3C RND2 RPE65 RTL1 RTP5 SCG2 SCN9A
SLC17A6 SLC6A11 SMIM18 SNCG SOX1 SOX11 SOX3 SV2C SYNGR3 SYT6 TACR3 TCEAL7 TMEM114 TMEM17 TMIE TUBB3 UCHL1 UNC5D VAT1L VGF VSTM5 VWC2L WDR49 ZBTB8B ZCCHC12
